GO term: inositol phosphate phosphatase activity
Species: Mus musculus
Database: Gene Ontology annotations
Description: Catalysis of the reaction: inositol phosphate(n) + H2O = inositol phosphate(n-1) + phosphate. This reaction is the removal of a phosphate group from an inositol phosphate.
Identifier: GO:0052745
Parent terms: is a phosphatase activity
Child terms with annotated genes: inositol hexakisphosphate phosphatase activity (1); inositol bisphosphate phosphatase activity (8); inositol trisphosphate phosphatase activity (14); inositol tetrakisphosphate phosphatase activity (9); inositol pentakisphosphate phosphatase activity (2); inositol monophosphate phosphatase activity (3)
Aspect: molecular function
Evidence codes: IDA direct assay; IEA electronic annotation; IMP mutant phenotype; ISO sequence orthology; ISS sequence or structural similarity

Genes annotated directly (3):
- Inpp5b (inositol polyphosphate-5-phosphatase B): enables, IEA
- Minpp1 (multiple inositol polyphosphate histidine phosphatase 1): enables, IDA PMID:10087200; IMP PMID:10938126; IEA
- Ocrl (OCRL, inositol polyphosphate-5-phosphatase): enables, IEA; ISS; ISO

Further genes annotated to more specific terms (17):
Bpnt1 Impa1 Impa2 Inpp1 Inpp4a Inpp4b Inpp5a Inpp5d Inpp5e Inpp5f Inpp5j Inpp5k Inppl1 Mtmr7 Pten Synj1 Synj2
